Disease: von Willebrand's disease 3
Species: Danio rerio
Database: Alliance of Genome Resources disease annotations
Description: A von Willebrand's disease characterized by autosomal recessive inheritance of a severe quantitative defect or virtual absence of VWF in plasma, prolonged bleeding time, and more severe bleeding tendencies compared to the other types of von Willebrand disease that has material basis in homozygous or compound heterozygous mutation in the VWF gene which maps to chromosome 12p13.
Identifier: DOID:0111054
Synonyms: Type 3 Von Willebrand's Disease; Type 3 VWD; Von Willebrand disease III; von Willebrand disease, severe form; von Willebrand disease type 3; von Willebrand disease type III
Parent terms: is a von Willebrand's disease
Evidence codes: IEA electronic annotation

Associated genes (1):
- vwf (von Willebrand factor): implicated via orthology, IEA based on VWF (Hsa)
